GO term: plastid translation
Species: Arabidopsis thaliana
Database: Gene Ontology annotations
Description: The chemical reactions and pathways resulting in the formation of a protein in a plastid. This is a ribosome-mediated process in which the information in messenger RNA (mRNA) is used to specify the sequence of amino acids in the protein; the plastid has its own ribosomes and transfer RNAs, and uses a genetic code that differs from the nuclear code.
Identifier: GO:0032544
Synonyms: plastid protein anabolism; plastid protein biosynthesis; plastid protein formation; plastid protein synthesis; plastid protein translation
Parent terms: is a translation; is a plastid organization
Aspect: biological process
Evidence codes: IBA biological aspect of ancestor; IEP expression pattern; IGI genetic interaction; IMP mutant phenotype

Genes annotated directly (21):
- AT2G17240 (arginine/serine-rich-like splicing factor): acts upstream of or within, IEP PMID:31937683
- AT3G24506 (uncharacterized protein): acts upstream of or within, IEP PMID:31937683
- SVR1 (pseudouridine synthase family protein): acts upstream of or within, IMP PMID:18599582 | involved in, IBA
- AT3G46610 (Pentatricopeptide repeat (PPR-like) superfamily protein): acts upstream of or within, IMP PMID:30844105
- CSP41A (chloroplast stem-loop binding protein of 41 kDa): involved in, IMP PMID:19067181
- APG3 (Peptide chain release factor 1): acts upstream of or within, IGI with UniProtKB:P0A7I0 PMID:17450416 | involved in, IBA
- PGR3 (proton gradient regulation 3): acts upstream of or within, IMP PMID:33439244
- RPS17 (ribosomal protein S17): acts upstream of or within, IMP PMID:21923745
- PSRP4 (plastid-specific ribosomal protein 4): acts upstream of or within, IMP PMID:21923745 | involved in, IBA
- EMB3113 (Ribosomal protein S5 family protein): acts upstream of or within, IMP PMID:27006483
- PSRP3/1 (Ribosomal protein PSRP-3/Ycf65): acts upstream of or within, IMP PMID:21923745 | involved in, IBA
- AT5G40270 (HD domain-containing metal-dependent phosphohydrolase family protein): acts upstream of or within, IMP PMID:31792148
- AT5G10900 (Calcineurin-like metallo-phosphoesterase superfamily protein): acts upstream of or within, IMP PMID:30760637
- PSRP3/2 (Ribosomal protein PSRP-3/Ycf65): involved in, IBA
- PDE338 (Nucleic acid-binding proteins superfamily): acts upstream of or within, IMP PMID:30962391
- RRF (ribosome recycling factor, chloroplast precursor): acts upstream of or within, IMP PMID:20521084 | involved in, IBA
- PSRP5 (plastid-specific 50S ribosomal protein 5): acts upstream of or within, IMP PMID:21923745; IMP PMID:26828726 | involved in, IBA
- CRB (chloroplast RNA binding protein): involved in, IMP PMID:19067181
- AT4G37920 (endoribonuclease E-like protein): acts upstream of or within, IMP PMID:34956248
- RPL24 (Translation protein SH3-like family protein): acts upstream of or within, IMP PMID:21923745
- AT1G70200 (RNA-binding (RRM/RBD/RNP motifs) family protein): acts upstream of or within, IMP PMID:27138552
